ZNF585A (zinc finger protein 585A)
Homo sapiens, ChEA3 tissue library, muscle

Content: genes co-expressed with the factor in samples of this tissue

Co-expressed genes (300):
ALG11, CCDC171, MTRFR, CCDC30, SPEF2, ZNF571, SLC27A5, TEX9, INO80C, PGBD2, TPH2, CCDC148, ZNF471, IGFL4, ZNF480, ZNF493, FAM228B, FAM47E, C4BPB, FBXO15, DLEU1, ZNF780A, C12orf60, CCDC125, AL023806.1,
ERVW-1, ZNF519, C12orf76, TPK1, ZNF37A, INTU, LCLAT1, CCDC90B, WHAMMP2, SLC14A2, KIAA1328, FRK, OLA1P3, RPAP2, EFCAB3, RP11-74M13.4, WHAMMP3, ANXA13, CLN5, CTD-2554C21.2, NOPCHAP1, ACSM2A, AK9, ZNF506, PLEKHD1,
HLA-DQA1, GALR1, CCDC122, KLRD1, RP11-307A17.2, SPATA6L, CYB5R4, NXNL2, ZNF670-ZNF695, ZNF562, EFHC1, FCRL5, PDE6A, ZSCAN30, THUMPD1, TRAPPC3L, SIGLEC8, RDH16, RP11-536C10.3, RP11-455G16.1, SULT1C5P, AC008072.1, AKR1B15, B4GALNT2, ATP9B,
FAM221A, CCDC169, CFAP69, EFCAB11, STK33, ZNF347, SSTR2, OR7D2, KPNA5, GLB1L3, RP11-226E21.4, NIBAN3, ADGRF1, SLFN12L, PATE4, ATXN3, HLA-L, UNC80, ORC4, DELEC1, CTD-2311M21.2, POTEC, KYNU, WDPCP, FSIP2,
RP11-124L9.2, ZDHHC15, ZNF793, MTO1, IYD, ADAMTSL3, KLF8, MIPOL1, CYB5R5, CCDC144A, UTS2B, FAM241A, ODF2L, CYP3A5, SRD5A1, SFT2D2, ADAM32, ASTN2, CECR7, APOL4, HELB, ZNF37BP, ZKSCAN3, ZFP14, ZNF527,
ASB3, TMEM212, RP11-10O17.1, PRDM7, ZNF200, RP11-169L17.3, GSTO2, LRRC57, DNTTIP2, FRA10AC1, TBC1D32, TCAF2, PDZD9, RASEF, NME7, IQCF3, ABHD12B, RP11-111M22.2, CYP46A1, CLLU1, CA5B, SULT1B1, FBXO24, KIAA2012, CSMD3,
TMEM45A, KIR3DX1, MOBP, KRABD5, BLOC1S6, RP11-308D16.2, TESPA1, FBXO48, ZNF788P, NANOGP1, REDIC1, CEP43, CDKL5, SLC35E3, TMEM236, FAM135B, DYNAP, ZNF224, TTC34, FGF13, DCDC1, GOLGA2P5, DPY19L2P2, ADH4, ZNF429,
XRCC2, SHPRH, NPAP1, SLC22A25, TPTE2P2, POU5F2, ZNF470, SCGB3A2, SCN1A, ZNG1F, RP11-646I6.3, OPHN1, PCDHA4, WTIP, FMO5, ANKRD20A3P, EXD1, PARP15, TBC1D8B, HYKK, ZC3H11D, ANKRD36BP2, MDH1B, C4orf36, TIGD1,
B3GAT1, SUCLG2P4, FTO, MAB21L3, RP11-749H20.3, MCF2L2, HINFP, GPALPP1, TMC2, TSPAN10, GOSR1, HTN1, MPLKIP, IKZF3, LRRK1, CFAP54, DDHD1, ACSM2B, MMS22L, RP11-386I23.1, LTO1, RP11-241F15.3, EIF4E, NPFFR1, TCF23,
CCDC144BP, C2orf81, ANKLE1, CHP2, KCNMB3, CAPS2, POU2AF1, ZNF426, C8orf34, EFCAB6, EYS, PPP5D1P, ATP5MGL, MORC4, CA5A, KIF6, FAM227A, WDR93, SHC4, EPPIN, SPTLC3, ZNF225, HTRA4, ACSBG1, ZNF445,
CFAP92, ITK, GVQW1, RGR, ALPK1, PACRGL, TOGARAM2, PAAF1, CYSLTR1, TMEM192, GNRHR2, MYT1L, ABCC13, HHLA1, DZANK1, PUS7L, CRYBB2P1, CMSS1, RGSL1, HSD17B2, KCNV1, ZNF665, ARHGAP42P5, ARHGAP15, LINS1,
ZNF891, CLEC2D, TMEM106B, ZNF26, FOXL2NB, OR11A1, RP11-153M7.3, RBM28, RILPL2, RPS6KA5, SLC19A4P, MTCO1P1, UGT1A1, ACBD7, GOLGA2P11, POC1B, AP002962.1, ZNF382, SLC35F4, SCG3, CPN2, SLC22A11, CNGB3, GPR12, ZBTB8B
